phospholipase C-activating adrenergic receptor signaling pathway
Macaca mulatta, Gene Ontology annotations

A phospholipase C-activating receptor G protein-coupled receptor signaling pathway initiated by ligand binding to an adrenergic receptor on the surface of a target cell, and ending with the regulation of a downstream cellular process, e.g. transcription.

Identifier: GO:0071882
Parent terms: is a phospholipase C-activating G protein-coupled receptor signaling pathway; is a adrenergic receptor signaling pathway
Aspect: biological process
Evidence codes: IEA electronic annotation

Genes annotated directly (1):
- ADRA2A (adrenoceptor alpha 2A): involved in, IEA
